Gene set: occipito-temporal gyrus, left, inferior bank of gyrus
Species: Homo sapiens
Database: Harmonizome dataset Allen Brain Atlas Adult Human Brain Tissue Gene Expression Profiles
Set type: tissue
Association: gene-tissue associations by differential expression of gene across tissues
Measurement: gene expression by microarray

High expression (40):
- FAM24A (family with sequence similarity 24 member A)
- RMDN2 (regulator of microtubule dynamics 2)
- PLEKHA5 (pleckstrin homology domain containing A5)
- RNF166 (ring finger protein 166)
- GOT1L1 (glutamic-oxaloacetic transaminase 1 like 1)
- PYDC2 (pyrin domain containing 2)
- SCN10A (sodium voltage-gated channel alpha subunit 10)
- ZNF365 (zinc finger protein 365)
- DGCR2 (DiGeorge syndrome critical region gene 2)
- ING1 (inhibitor of growth family member 1)
- TRERF1 (transcriptional regulating factor 1)
- ARL4A (ARF like GTPase 4A)
- AREG (amphiregulin)
- CLSTN1 (calsyntenin 1)
- LYRM7 (LYR motif containing 7)
- MET (MET proto-oncogene, receptor tyrosine kinase)
- TMEM250 (transmembrane protein 250)
- CFHR4 (complement factor H related 4)
- STOX2 (storkhead box 2)
- SLC38A11 (solute carrier family 38 member 11)
- USP6 (ubiquitin specific peptidase 6)
- RTKN2 (rhotekin 2)
- JADE2 (jade family PHD finger 2)
- MAPT (microtubule associated protein tau)
- EP400 (E1A binding protein p400)
- LINC00342 (long independently transcribed non-coding RNA 342)
- LMOD3 (leiomodin 3)
- PGBD4 (piggyBac transposable element derived 4)
- MGP (matrix Gla protein)
- RAI1 (retinoic acid induced 1)
- LTK (leukocyte receptor tyrosine kinase)
- DOCK3 (dedicator of cytokinesis 3)
- GOLGA2P3Y (GOLGA2 pseudogene 3 Y-linked)
- PTH2R (parathyroid hormone 2 receptor)
- PEX14 (peroxisomal biogenesis factor 14)
- PUS1 (pseudouridine synthase 1)
- RAP2A (RAP2A, member of RAS oncogene family)
- OR2L3 (olfactory receptor family 2 subfamily L member 3)
- STX19 (syntaxin 19)
- SGCG (sarcoglycan gamma)

Low expression (283):
PCDHB19P, KIR3DL1, EGF, ITPRID1, MIOX, IKZF1, HAPLN3, DEFB104A, XKRX, COL6A6, PSG7, ZNF252P-AS1, OR10Q1, DCST2, LINC01144, CPZ, DAB2, ATP2A3, ZNF860, SYCE3, PRSS47P, FAM131C, OR8G2P, NUDT5, ARHGAP30,
OR52R1, SSX5, GABRR1, TMPRSS11E, PRRX1, TMEM201, SMAGP, PNP, SNAI3, AKR1B10, TMEM182, STYXL2, LOC401480, SOWAHD, LOC284912, TTLL2, C10orf53, OR4X2, SLC17A3, EIF3B, MAGEA6, TGFB1I1, AXL, MMP14, LGALS9,
OR8U9, KLK15, SCIMP, ROPN1, POU2F3, CARD11, GZMB, CMKLR2, LILRP2, MOCOS, LCE4A, SOS1, CCR5, RUSC1-AS1, TGIF2LY, TRIOBP, FAM167A-AS1, SFMBT2, LTC4S, FBXO24, PTPN6, ZDHHC1, INCA1, GZMH, PRICKLE3,
EPB42, MRPL42, DCLRE1B, PRSS45P, CALCR, TBX21, KLHDC7A, PLBD1, ZNF735, R3HDML, SASH3, LPAR5, CYP3A4, OR6N2, CYP4B1, LOC646513, MCHR2-AS1, HCST, NPC1L1, PRM1, TSGA10IP, GABRQ, CD99, NAPSB, KRTAP20-2,
SPI1, FOXE3, SLC37A2, MIR646HG, FOXC2, CDK15, TNFRSF13C, KRTAP12-1, LPO, SUSD2, ZNF572, CD74, IZUMO1R, DLL4, PRF1, RORC, INKA1, UGT2B10, TRIP10, HCK, MUSK, LINC00029, PLEKHG4B, LRRC36, ENO4,
OR11H12, HLA-DQB2, CHST14, WAS, LIX1L, F5, UGT2A1, ITGAD, TSACC, LOC100128843, TZMP1, ADORA3, TRPM5, MMP25, MIR1-1HG, CCDC163, C6orf132, SERINC4, SLC28A1, ALKBH7, STARD7-AS1, RANBP3, ARHGAP4, CLEC12A, MYL6,
LILRB2, KCNJ5, HBBP1, PMFBP1, CD14, GPRC5D, IL16, REEP4, OR13H1, SLC35G1, C1QB, NCF1C, FLJ42393, LOC388849, CIDEB, SH2D3A, OSM, ACSM5, LINC00310, ATF5, FCN1, CDK2, TXLNGY, TRIP13, CLIC6,
CCDC185, C19orf38, CXCR1, RPL13A, PRSS53, SOX30, LOC390760, TASL, CIMIP2C, MAN2B1, HSF1, ETV3, NFATC4, YIF1B, CYP26C1, ECHDC3, WASH7P, HOXA5, RTP2, NCKAP5L, ANO7, DNAJB13, AGAP2-AS1, IL31, UGGT1,
CD3D, PIGA, CSAG3, PLA2G2D, H2AC11, PGF, CGAS, ZNF569, RAB20, ABCC6, HAMP, KASH5, UNC13D, FGF23, ITGB7, HCAR3, DBX1, NFATC1, HLA-DOA, FUT7, ZIC4, UGT2B15, PRR35, FLJ45482, WDR81,
APOBEC3D, OR9Q1, VGLL2, TMEM238, SEMA4G, FGF4, CYP11A1, H2AC12, VPS18, DMBX1, IL21R, ITGAX, ALOX15B, LAT2, LYZL6, CUBN, OSR2, ZAP70, NCCRP1, RAC3, DHRSX, FCGR2B, CYP3A43, FGF21, TREM2,
SLC38A12, SLC22A20P, CCNJL, STEAP3, FCGR1A, TLX3, MT1F, PIMREG, LPP, SPATA18, RBMS2, PRRG4, NFIA, SDR39U1, FOLR2, APOL5, AOAH, GSTP1, MNX1, LOC284600, TMPRSS15, TLNRD1, EPHA8, HLA-DRB4, ZMYND15,
MYL9, CYBA, TSTD3P, C5orf46, SYNPO2L, FTMT, LINC01233, PRRG2
